Drugs and their targets in the Therapeutic Target Database (DSigDB)
Organism: Homo sapiens

CYT-009-GhrQb: antagonist of GHSR; drug s of GHSR
UNII-0MQ44VUN84: inhibitor of GHSR
Anamorelin: drug s of GHSR; stimulator of GHSR
CHEMBL449590: inhibitor of GHSR
CHEMBL444131: inhibitor of GHSR
CHEMBL499371: inhibitor of GHSR
2-amino-4-(trifluoromethylsulfanyl)butanoic acid: agonist of GHSR; drug s of GHSR
CHEMBL450217: inhibitor of GHSR
CHEMBL501261: inhibitor of GHSR
CHEMBL1077716: inhibitor of GHSR
CHEMBL502208: inhibitor of GHSR
CHEMBL509976: inhibitor of GHSR
CHEMBL506986: inhibitor of GHSR
CHEMBL500703: inhibitor of GHSR
DPR000041: antagonist of GHSR; drug s of GHSR
CHEMBL507636: inhibitor of GHSR
CHEMBL1163562: inhibitor of GLA
CHEMBL1163255: inhibitor of GLA
Migalastat: modulator of GLA; inhibitor of GLA; drug s of GLA
(+)-5-deoxyadeenophorine: inhibitor of GLA
DEOXYGALACTONOJIRIMYCIN: inhibitor of GLA
Calystegine B2: inhibitor of GLA
CHEMBL469844: inhibitor of GLA, LCT
CHEMBL128447: inhibitor of GLO1
S-(N-HYDROXY-N-IODOPHENYLCARBAMOYL)GLUTATHIONE: inhibitor of GLO1
Pelargonidin chloride: inhibitor of GLO1
CHEMBL128872: inhibitor of GLO1
CHEMBL129597: inhibitor of GLO1
CHEMBL129435: inhibitor of GLO1
Cyanidin chloride: inhibitor of GLO1
CHEMBL128836: inhibitor of GLO1
CHEMBL128867: inhibitor of GLO1
CHEMBL128935: inhibitor of GLO1
CHEMBL129965: inhibitor of GLO1
S-P-NITROBENZYLOXYCARBONYLGLUTATHIONE: inhibitor of GLO1
CHEMBL131578: inhibitor of GLO1
s-benzyl-l-cysteinyl-n-l-|A-glutamylglycine: inhibitor of GLO1
Delphinidin chloride: inhibitor of GLO1
S-p-bromobenzyl glutatione: inhibitor of GLO1
CHEMBL127840: inhibitor of GLO1
